Erythroderma
Homo sapiens, Human Phenotype Ontology gene annotations

An inflammatory exfoliative dermatosis involving nearly all of the surface of the skin. Erythroderma develops suddenly. A patchy erythema may generalize and spread to affect most of the skin. Scaling may appear in 2-6 days and be accompanied by hot, red, dry skin, malaise, and fever.

Identifier: HP:0001019
Synonyms: Exfoliative dermititis; Generalised erythroderma; Generalised erythrodermia; Generalized erythroderma; Generalized erythrodermia
Parent terms: is a Inflammatory abnormality of the skin
Child terms with annotated genes: Congenital exfoliative erythroderma (14)

Genes with this phenotype in their diseases (61):
- ABCA12 (ATP binding cassette subfamily A member 12): Harlequin ichthyosis (ORPHA:457, frequent); Congenital ichthyosiform erythroderma (ORPHA:79394, very frequent); Lamellar ichthyosis (ORPHA:313, occasional)
- ADA (adenosine deaminase): Omenn syndrome (ORPHA:39041, very frequent)
- ADAM17 (ADAM metallopeptidase domain 17): inflammatory skin and bowel disease, neonatal, 1 (OMIM:614328, 2/2)
- AK2 (adenylate kinase 2): reticular dysgenesis (OMIM:267500, 1/1)
- ALOX12B (arachidonate 12-lipoxygenase, 12R type): Congenital ichthyosiform erythroderma (ORPHA:79394, very frequent); Lamellar ichthyosis (ORPHA:313, occasional)
- ALOXE3 (arachidonate epidermal lipoxygenase 3): Congenital ichthyosiform erythroderma (ORPHA:79394, very frequent); Lamellar ichthyosis (ORPHA:313, occasional)
- AP1B1 (adaptor related protein complex 1 subunit beta 1): ichthyosiform erythroderma, corneal involvement, and hearing loss (OMIM:242150, 3/3)
- AP1S3 (adaptor related protein complex 1 subunit sigma 3): Generalized pustular psoriasis (ORPHA:247353, very frequent)
- ASPRV1 (aspartic peptidase retroviral like 1): Lamellar ichthyosis (ORPHA:313, occasional)
- CARD14 (caspase recruitment domain family member 14): Pityriasis rubra pilaris (ORPHA:2897, very frequent)
- CD247 (CD247 molecule): T-B+NK+ severe combined immunodeficiency due to CD3delta/CD3epsilon/CD3zeta deficiency (ORPHA:169160, occasional); immunodeficiency 25 (OMIM:610163, 1/1)
- CD28 (CD28 molecule): Sézary syndrome (ORPHA:3162, very frequent); Classic mycosis fungoides (ORPHA:2584, occasional)
- CD3D (CD3 delta subunit of T-cell receptor complex): T-B+NK+ severe combined immunodeficiency due to CD3delta/CD3epsilon/CD3zeta deficiency (ORPHA:169160, occasional)
- CD3E (CD3 epsilon subunit of T-cell receptor complex): T-B+NK+ severe combined immunodeficiency due to CD3delta/CD3epsilon/CD3zeta deficiency (ORPHA:169160, occasional)
- CDSN (corneodesmosin): peeling skin syndrome 1 (OMIM:270300, 4/4)
- CERS3 (ceramide synthase 3): autosomal recessive congenital ichthyosis 9 (OMIM:615023, 6/6); Congenital ichthyosiform erythroderma (ORPHA:79394, very frequent)
- CHD7 (chromodomain helicase DNA binding protein 7): Omenn syndrome (ORPHA:39041, very frequent)
- CTLA4 (cytotoxic T-lymphocyte associated protein 4): Sézary syndrome (ORPHA:3162, very frequent); Classic mycosis fungoides (ORPHA:2584, occasional)
- CYP4F22 (cytochrome P450 family 4 subfamily F member 22): autosomal recessive congenital ichthyosis 5 (OMIM:604777, occasional); Lamellar ichthyosis (ORPHA:313, occasional)
- DCLRE1C (DNA cross-link repair 1C): Omenn syndrome (ORPHA:39041, very frequent); Omenn syndrome (OMIM:603554)
- DIP2B (DIP2 acetate--CoA ligase B (putative)): intellectual developmental disorder, FRA12A type (OMIM:136630, 1/8)
- DSG1 (desmoglein 1): severe dermatitis-multiple allergies-metabolic wasting syndrome (OMIM:615508, 3/3)
- EBP (EBP cholestenol delta-isomerase): X-linked chondrodysplasia punctata 2 (OMIM:302960, 6/8); X-linked dominant chondrodysplasia punctata (ORPHA:35173, frequent)
- ELOVL4 (ELOVL fatty acid elongase 4): spinocerebellar ataxia type 34 (OMIM:133190, 14/19)
- ERCC2 (ERCC excision repair 2, TFIIH core complex helicase subunit): trichothiodystrophy 1, photosensitive (OMIM:601675)
- EXTL3 (exostosin like glycosyltransferase 3): immunoskeletal dysplasia with neurodevelopmental abnormalities (OMIM:617425, occasional)
- FOXP3 (forkhead box P3): immune dysregulation-polyendocrinopathy-enteropathy-X-linked syndrome (OMIM:304790, 9/116)
- GJB2 (gap junction protein beta 2): ichthyosis, hystrix-like, with hearing loss (OMIM:602540, 1/1)
- GJB3 (gap junction protein beta 3): erythrokeratodermia variabilis et progressiva 1 (OMIM:133200, 1/1)
- IL2RA (interleukin 2 receptor subunit alpha): immunodeficiency due to CD25 deficiency (OMIM:606367, 1/1)
- IL2RG (interleukin 2 receptor subunit gamma): Omenn syndrome (ORPHA:39041, very frequent)
- IL36RN (interleukin 36 receptor antagonist): Generalized pustular psoriasis (ORPHA:247353, very frequent)
- IL7R (interleukin 7 receptor): Omenn syndrome (ORPHA:39041, very frequent); T-B+NK+ severe combined immunodeficiency due to IL-7Ralpha deficiency (ORPHA:169154, occasional)
- KIT (KIT proto-oncogene, receptor tyrosine kinase): Bullous diffuse cutaneous mastocytosis (ORPHA:280785, very frequent)
- KLK11 (kallikrein related peptidase 11): ichthyosis with erythrokeratoderma (OMIM:620507, 1/1)
- KRT1 (keratin 1): Autosomal dominant epidermolytic ichthyosis (ORPHA:312, very frequent); epidermolytic ichthyosis (OMIM:113800)
- KRT10 (keratin 10): Autosomal dominant epidermolytic ichthyosis (ORPHA:312, very frequent); epidermolytic hyperkeratosis 2A, autosomal dominant (OMIM:620150, 2/2); epidermolytic hyperkeratosis 2B, autosomal recessive (OMIM:620707, 3/3); 1 more
- LIPN (lipase family member N): Lamellar ichthyosis (ORPHA:313, occasional)
- LSS (lanosterol synthase): alopecia-intellectual disability syndrome 4 (OMIM:618840)
- MBTPS2 (membrane bound transcription factor peptidase, site 2): IFAP syndrome 1, with or without BRESHECK syndrome (OMIM:308205)
- MPDU1 (mannose-P-dolichol utilization defect 1): MPDU1-congenital disorder of glycosylation (OMIM:609180)
- NIPAL4 (NIPA like domain containing 4): autosomal recessive congenital ichthyosis 6 (OMIM:612281, 6/23); Congenital ichthyosiform erythroderma (ORPHA:79394, very frequent); Lamellar ichthyosis (ORPHA:313, occasional)
- NUDCD3 (NudC domain containing 3): Omenn syndrome (ORPHA:39041, very frequent)
- PNPLA1 (patatin like domain 1, omega-hydroxyceramide transacylase): autosomal recessive congenital ichthyosis 10 (OMIM:615024, 6/6); Congenital ichthyosiform erythroderma (ORPHA:79394, very frequent)
- POLD3 (DNA polymerase delta 3, accessory subunit): immunodeficiency 122 (OMIM:620869, 1/1)
- PRF1 (perforin 1): Familial hemophagocytic lymphohistiocytosis (ORPHA:540, frequent)
- PSMB10 (proteasome 20S subunit beta 10): Omenn syndrome (ORPHA:39041, very frequent)
- RAG1 (recombination activating 1): Omenn syndrome (ORPHA:39041, very frequent); Omenn syndrome (OMIM:603554)
- RAG2 (recombination activating 2): Omenn syndrome (ORPHA:39041, very frequent); Omenn syndrome (OMIM:603554)
- RBCK1 (RANBP2-type and C3HC4-type zinc finger containing 1): polyglucosan body myopathy 1 with or without immunodeficiency (OMIM:615895, 1/3)
- RMRP (RNA component of mitochondrial RNA processing endoribonuclease): Omenn syndrome (ORPHA:39041, very frequent)
- SDR9C7 (short chain dehydrogenase/reductase family 9C member 7): Congenital ichthyosiform erythroderma (ORPHA:79394, very frequent); Lamellar ichthyosis (ORPHA:313, occasional)
- SLC27A4 (solute carrier family 27 member 4): ichthyosis prematurity syndrome (OMIM:608649, 23/23)
- SPINK5 (serine peptidase inhibitor Kazal type 5): Netherton syndrome (OMIM:256500, 22/23)
- STX11 (syntaxin 11): Familial hemophagocytic lymphohistiocytosis (ORPHA:540, frequent)
- STXBP2 (syntaxin binding protein 2): Familial hemophagocytic lymphohistiocytosis (ORPHA:540, frequent)
- SULT2B1 (sulfotransferase family 2B member 1): Congenital ichthyosiform erythroderma (ORPHA:79394, very frequent); Lamellar ichthyosis (ORPHA:313, occasional)
- TGM1 (transglutaminase 1): autosomal recessive congenital ichthyosis 1 (OMIM:242300); Bathing suit ichthyosis (ORPHA:100976, frequent); Congenital ichthyosiform erythroderma (ORPHA:79394, very frequent); 1 more
- TNFRSF1B (TNF receptor superfamily member 1B): Sézary syndrome (ORPHA:3162, very frequent); Classic mycosis fungoides (ORPHA:2584, occasional)
- TOM1 (target of myb1 membrane trafficking protein): immunodeficiency 85 and autoimmunity (OMIM:619510, 1/2)
- UNC13D (unc-13 homolog D): Familial hemophagocytic lymphohistiocytosis (ORPHA:540, frequent)

Further genes annotated to more specific terms (9):
AARS1, CARS1, DBR1, ERCC3, GTF2E2, GTF2H5, MPLKIP, RNF113A, TARS1
